Curated Gene Ontology annotations of one organism
Evidence codes: EXP inferred from experiment

3',3'-cyclic GMP-AMP synthase activity (molecular function, GO:0140701)
- cdnA (Cyclic GMP-AMP synthase): enables, EXP PMID:30787435

Organism: Pseudomonas aeruginosa BWHPSA011
